# prostate cancer, hereditary, 9

Organism: Homo sapiens
Source: GenCC gene-disease validity submissions

Genes (1):
- HOXB13 (homeobox B13): strong (autosomal dominant, Labcorp Genetics (formerly Invitae)) PMID:22236224 PMID:22841674

Identifier: MONDO:0012597
